Organism: Homo sapiens
Source: Enrichr library Orphanet Augmented 2021
Set type: genes associated with a disease
Resource: http://www.orphadata.org/

Genes (105):
AADAT, AARS1, ABCB6, ACACA, ACTG1, AGAP1, AIF1L, ANKRD13B, APLP1, ARHGAP39, B4GALNT4, B4GALT2, B4GAT1, B9D1, BCAR1, C1QL1, CADM4, CASKIN2, CBX2, CDH24, CDR2L, CELSR2, CERS1, CKAP5, CKB,
CSPG5, CTXN1, DAG1, DBNDD1, DDR1, DHCR24, DNMT3B, EFNB3, EPB41L1, FAM171A2, FGD1, FJX1, FKBP10, FZD5, GOLGA2P7, GPRIN1, HACD3, IGFBPL1, IGSF3, KIF1A, KIF7, KLHL23, LAPTM4B, LGR4, LRP4,
LRP6, MAGI1, MAPK8IP1, MEX3A, MEX3D, MID1, MMP15, MPP2, MSI1, MYH10, NAT14, NKAIN1, NLGN2, NR2F6, NRSN2, NT5DC2, NUCKS1, OBSL1, OGDHL, PAX6, PCGF2, PEG10, PFN2, PHF21B, PHGDH,
PLXNB1, PPFIA3, PRR36, PTPRF, PTPRU, PYCR1, RAC3, RBFOX2, RCOR2, RTKN, SALL2, SCD, SEPTIN8, SEZ6L2, SPTBN2, TEAD1, TMEFF1, TMEM198, TMEM59L, TUBB, TUBB2B, TUBB3, UBFD1, USP22, VPS37D,
WASF1, YWHAE, ZIC2, ZNF664, ZNRF3

Set: Coloboma of choroid and retina ORPHA:98942
